microRNA set: cell surface (GO:0009986)
Species: Mus musculus
Database: miEAA, GO Annotations indirect mature

microRNAs (515):
mmu-miR-670-5p, mmu-miR-3097-5p, mmu-miR-409-5p, mmu-miR-301a-3p, mmu-miR-297a-5p, mmu-miR-207, mmu-miR-3079-5p, mmu-miR-28a-5p, mmu-miR-338-3p, mmu-miR-758-3p, mmu-miR-17-3p, mmu-miR-1264-3p, mmu-miR-489-3p, mmu-miR-5113, mmu-miR-1960, mmu-miR-218-5p, mmu-miR-7b-5p, mmu-miR-3076-5p, mmu-miR-3092-3p, mmu-miR-15a-5p, mmu-miR-222-3p, mmu-miR-3470b, mmu-miR-466m-5p, mmu-miR-134-5p, mmu-miR-1933-3p,
mmu-miR-5101, mmu-miR-22-3p, mmu-miR-294-3p, mmu-miR-883a-3p, mmu-miR-6365, mmu-miR-9-5p, mmu-miR-302a-3p, mmu-miR-187-3p, mmu-miR-672-3p, mmu-miR-741-3p, mmu-miR-143-3p, mmu-miR-148a-3p, mmu-let-7b-5p, mmu-miR-106b-5p, mmu-miR-199a-3p, mmu-miR-7073-3p, mmu-miR-140-5p, mmu-miR-465a-5p, mmu-miR-673-5p, mmu-miR-684, mmu-miR-377-3p, mmu-miR-181d-5p, mmu-miR-125a-5p, mmu-let-7e-5p, mmu-miR-130a-3p,
mmu-miR-3076-3p, mmu-miR-5124a, mmu-miR-3095-3p, mmu-miR-1968-5p, mmu-miR-335-5p, mmu-miR-1306-5p, mmu-miR-3097-3p, mmu-miR-181c-5p, mmu-miR-3473a, mmu-miR-669m-5p, mmu-miR-380-3p, mmu-miR-29b-2-5p, mmu-miR-384-5p, mmu-miR-3473d, mmu-miR-669f-5p, mmu-miR-760-3p, mmu-miR-331-3p, mmu-miR-1912-3p, mmu-miR-29a-3p, mmu-miR-3473c, mmu-miR-125b-5p, mmu-miR-875-5p, mmu-miR-206-3p, mmu-miR-1192, mmu-miR-146a-5p,
mmu-miR-1839-5p, mmu-miR-128-3p, mmu-miR-760-5p, mmu-miR-3067-5p, mmu-miR-466c-3p, mmu-miR-1958, mmu-miR-182-5p, mmu-miR-29b-3p, mmu-miR-1897-5p, mmu-miR-466f, mmu-miR-339-3p, mmu-miR-1190, mmu-miR-669j, mmu-miR-1907, mmu-miR-511-3p, mmu-miR-291a-3p, mmu-miR-3100-5p, mmu-miR-3087-3p, mmu-miR-31-5p, mmu-miR-692, mmu-miR-302b-3p, mmu-miR-669d-5p, mmu-miR-30c-5p, mmu-miR-375-3p, mmu-miR-193b-3p,
mmu-miR-759, mmu-miR-30d-5p, mmu-miR-30b-5p, mmu-miR-92a-3p, mmu-miR-101a-3p, mmu-miR-1903, mmu-miR-146a-3p, mmu-miR-669c-3p, mmu-miR-673-3p, mmu-miR-3109-3p, mmu-miR-145a-5p, mmu-miR-363-5p, mmu-miR-1b-5p, mmu-miR-1955-3p, mmu-miR-3105-5p, mmu-miR-431-5p, mmu-miR-1946b, mmu-miR-98-5p, mmu-miR-188-5p, mmu-miR-669a-3-3p, mmu-miR-1953, mmu-miR-185-5p, mmu-miR-675-3p, mmu-miR-467a-5p, mmu-miR-369-3p,
mmu-miR-146b-5p, mmu-miR-3100-3p, mmu-miR-20a-5p, mmu-miR-3072-3p, mmu-miR-153-3p, mmu-miR-5128, mmu-miR-714, mmu-miR-122-5p, mmu-miR-5119, mmu-miR-126a-3p, mmu-miR-297b-5p, mmu-miR-669f-3p, mmu-miR-1194, mmu-miR-5135, mmu-miR-3103-3p, mmu-miR-501-5p, mmu-miR-693-5p, mmu-miR-465c-3p, mmu-miR-873a-5p, mmu-miR-592-5p, mmu-miR-323-3p, mmu-miR-342-3p, mmu-miR-3110-5p, mmu-miR-378a-3p, mmu-miR-106a-5p,
mmu-miR-34a-5p, mmu-miR-1983, mmu-miR-465c-5p, mmu-miR-669b-5p, mmu-miR-188-3p, mmu-miR-466q, mmu-miR-1197-3p, mmu-miR-705, mmu-miR-539-5p, mmu-miR-1896, mmu-miR-7a-5p, mmu-miR-3089-5p, mmu-miR-125a-3p, mmu-miR-669a-3p, mmu-miR-466k, mmu-miR-463-3p, mmu-miR-142a-5p, mmu-miR-186-5p, mmu-miR-466l-3p, mmu-miR-33-5p, mmu-miR-29b-1-5p, mmu-miR-291b-3p, mmu-miR-1969, mmu-miR-669m-3p, mmu-miR-325-3p,
mmu-miR-669n, mmu-miR-1905, mmu-miR-329-3p, mmu-miR-449b, mmu-miR-412-3p, mmu-miR-344f-3p, mmu-miR-3106-5p, mmu-miR-5108, mmu-miR-362-3p, mmu-miR-1971, mmu-miR-466j, mmu-miR-3095-5p, mmu-miR-290a-5p, mmu-miR-3475-3p, mmu-miR-882, mmu-miR-3093-3p, mmu-miR-499-5p, mmu-miR-92a-2-5p, mmu-miR-216b-5p, mmu-miR-466i-5p, mmu-miR-184-3p, mmu-miR-365-3p, mmu-miR-17-5p, mmu-miR-466n-5p, mmu-miR-804,
mmu-miR-1967, mmu-miR-363-3p, mmu-miR-877-5p, mmu-miR-292a-5p, mmu-miR-5114, mmu-miR-292a-3p, mmu-miR-3967, mmu-miR-669l-5p, mmu-miR-532-3p, mmu-miR-3058-5p, mmu-miR-302d-3p, mmu-miR-466l-5p, mmu-miR-493-3p, mmu-miR-6920-5p, mmu-miR-323-5p, mmu-miR-2136, mmu-miR-1894-3p, mmu-miR-547-3p, mmu-miR-301b-3p, mmu-miR-3968, mmu-miR-3064-5p, mmu-miR-1930-5p, mmu-miR-541-5p, mmu-miR-410-3p, mmu-miR-466i-3p,
mmu-miR-1946a, mmu-miR-331-5p, mmu-miR-490-3p, mmu-miR-298-5p, mmu-miR-142a-3p, mmu-miR-674-5p, mmu-miR-872-5p, mmu-miR-694, mmu-miR-340-5p, mmu-miR-432, mmu-miR-539-3p, mmu-miR-743a-3p, mmu-miR-126a-5p, mmu-miR-152-3p, mmu-miR-3074-1-3p, mmu-miR-743b-3p, mmu-miR-3061-3p, mmu-miR-449c-5p, mmu-miR-590-3p, mmu-miR-486a-5p, mmu-miR-135a-5p, mmu-miR-761, mmu-miR-449a-5p, mmu-miR-450b-5p, mmu-miR-23a-3p,
mmu-miR-3064-3p, mmu-miR-668-3p, mmu-miR-470-5p, mmu-miR-669p-5p, mmu-miR-132-3p, mmu-miR-677-5p, mmu-miR-465a-3p, mmu-miR-150-5p, mmu-miR-466f-3p, mmu-miR-3090-3p, mmu-miR-465b-3p, mmu-miR-291a-5p, mmu-miR-1941-3p, mmu-miR-124-5p, mmu-miR-30e-5p, mmu-miR-344d-3p, mmu-miR-665-3p, mmu-miR-144-3p, mmu-miR-540-3p, mmu-miR-883a-5p, mmu-miR-16-5p, mmu-miR-883b-3p, mmu-miR-137-3p, mmu-miR-200a-3p, mmu-miR-345-3p,
mmu-miR-155-5p, mmu-miR-335-3p, mmu-miR-544-5p, mmu-miR-686, mmu-miR-129-2-3p, mmu-miR-101b-3p, mmu-miR-451a, mmu-miR-467f, mmu-miR-130b-3p, mmu-miR-201-5p, mmu-miR-200b-3p, mmu-miR-374b-5p, mmu-miR-466h-5p, mmu-miR-546, mmu-miR-669k-3p, mmu-miR-1934-5p, mmu-miR-448-3p, mmu-miR-92b-3p, mmu-miR-1927, mmu-miR-3069-3p, mmu-miR-3971, mmu-miR-212-3p, mmu-miR-295-3p, mmu-miR-452-3p, mmu-miR-379-5p,
mmu-miR-203-3p, mmu-miR-367-3p, mmu-miR-105, mmu-miR-466m-3p, mmu-miR-574-5p, mmu-miR-30a-5p, mmu-miR-495-3p, mmu-miR-21a-5p, mmu-miR-582-5p, mmu-miR-466h-3p, mmu-miR-27b-3p, mmu-miR-455-3p, mmu-miR-214-3p, mmu-miR-15b-5p, mmu-miR-1187, mmu-miR-425-5p, mmu-miR-3074-2-3p, mmu-miR-709, mmu-miR-297c-5p, mmu-miR-20b-5p, mmu-miR-764-5p, mmu-miR-5120, mmu-miR-3088-3p, mmu-miR-23b-3p, mmu-miR-1964-5p,
mmu-miR-494-3p, mmu-miR-455-5p, mmu-miR-196b-5p, mmu-miR-485-5p, mmu-miR-216a-5p, mmu-miR-876-5p, mmu-miR-875-3p, mmu-miR-669a-5p, mmu-miR-876-3p, mmu-miR-25-3p, mmu-miR-1843a-5p, mmu-miR-5107-5p, mmu-miR-1941-5p, mmu-miR-3572-3p, mmu-miR-219a-5p, mmu-miR-690, mmu-miR-1938, mmu-miR-1981-5p, mmu-miR-19b-3p, mmu-miR-3970, mmu-miR-669o-3p, mmu-miR-488-3p, mmu-miR-466a-3p, mmu-miR-203-5p, mmu-miR-2139,
mmu-miR-141-5p, mmu-miR-3110-3p, mmu-miR-362-5p, mmu-miR-3969, mmu-miR-1943-5p, mmu-miR-433-3p, mmu-miR-202-3p, mmu-miR-471-3p, mmu-miR-467e-5p, mmu-miR-344e-3p, mmu-miR-351-5p, mmu-miR-453, mmu-miR-221-3p, mmu-miR-96-5p, mmu-miR-3961, mmu-miR-1247-5p, mmu-miR-327, mmu-miR-135b-5p, mmu-miR-5098, mmu-miR-324-3p, mmu-miR-3085-3p, mmu-miR-421-3p, mmu-miR-129-5p, mmu-miR-466f-5p, mmu-miR-194-5p,
mmu-miR-434-3p, mmu-miR-669e-5p, mmu-miR-338-5p, mmu-miR-136-5p, mmu-miR-1195, mmu-miR-34a-3p, mmu-miR-1950, mmu-miR-3082-5p, mmu-miR-344f-5p, mmu-miR-450b-3p, mmu-miR-343, mmu-miR-322-5p, mmu-miR-5125, mmu-miR-141-3p, mmu-miR-466e-5p, mmu-miR-93-5p, mmu-miR-339-5p, mmu-miR-1962, mmu-miR-1949, mmu-miR-374c-5p, mmu-miR-148b-3p, mmu-miR-669i, mmu-miR-204-5p, mmu-miR-467h, mmu-miR-466n-3p,
mmu-miR-742-3p, mmu-miR-466d-5p, mmu-miR-211-5p, mmu-miR-696, mmu-miR-466g, mmu-miR-3073a-5p, mmu-miR-291b-5p, mmu-miR-195a-5p, mmu-miR-10a-5p, mmu-miR-466o-3p, mmu-miR-466a-5p, mmu-miR-1193-3p, mmu-miR-543-3p, mmu-miR-210-3p, mmu-miR-466p-3p, mmu-miR-466d-3p, mmu-miR-712-5p, mmu-miR-466b-3p, mmu-miR-296-5p, mmu-miR-212-5p, mmu-miR-19a-3p, mmu-miR-708-5p, mmu-miR-149-5p, mmu-miR-465b-5p, mmu-miR-3471,
mmu-miR-703, mmu-miR-5110, mmu-miR-3473b, mmu-miR-511-5p, mmu-miR-5116, mmu-miR-27a-3p, mmu-miR-3060-3p, mmu-miR-466p-5p, mmu-miR-10b-5p, mmu-miR-26a-5p, mmu-miR-3062-5p, mmu-miR-370-3p, mmu-miR-484, mmu-miR-381-3p, mmu-miR-199a-5p, mmu-miR-1a-3p, mmu-miR-200c-5p, mmu-miR-713, mmu-miR-297b-3p, mmu-miR-3081-3p, mmu-miR-1897-3p, mmu-miR-3102-5p, mmu-miR-1906, mmu-miR-181a-5p, mmu-miR-196a-5p,
mmu-miR-1199-5p, mmu-miR-5133, mmu-miR-542-3p, mmu-miR-654-3p, mmu-miR-667-3p, mmu-miR-124-3p, mmu-miR-337-3p, mmu-miR-3083-5p, mmu-miR-874-3p, mmu-miR-706, mmu-miR-503-5p, mmu-miR-615-5p, mmu-miR-1894-5p, mmu-miR-5123, mmu-miR-467g, mmu-miR-466e-3p, mmu-miR-1188-5p, mmu-miR-29c-3p, mmu-miR-296-3p, mmu-miR-881-3p, mmu-miR-770-3p, mmu-miR-497a-5p, mmu-miR-1b-3p, mmu-miR-721, mmu-miR-672-5p,
mmu-miR-3470a, mmu-miR-139-5p, mmu-miR-883b-5p, mmu-miR-190a-5p, mmu-miR-3059-5p, mmu-miR-3066-5p, mmu-miR-32-5p, mmu-miR-5129-5p, mmu-miR-290a-3p, mmu-miR-486b-5p, mmu-miR-223-3p, mmu-miR-1251-5p, mmu-miR-3102-3p, mmu-miR-5121, mmu-miR-34c-5p, mmu-miR-205-5p, mmu-miR-687, mmu-miR-183-5p, mmu-miR-3065-5p, mmu-miR-509-5p, mmu-miR-1198-5p, mmu-miR-669h-3p, mmu-miR-34b-5p, mmu-miR-208a-5p, mmu-miR-24-3p,
mmu-miR-3108-5p, mmu-miR-409-3p, mmu-miR-3078-5p, mmu-miR-181b-5p, mmu-miR-680, mmu-miR-199b-3p, mmu-miR-717, mmu-miR-33-3p, mmu-miR-328-3p, mmu-miR-378b, mmu-miR-129-1-3p, mmu-miR-467b-5p, mmu-miR-5127, mmu-miR-698-3p, mmu-miR-1193-5p
